Organism: Rattus norvegicus
Source: Rat Genome Database disease ontology annotations
Evidence codes: ISO sequence orthology

Genes annotated directly: ISO from CTD (4):
Chrnd, Musk, Rapsn, Chrnb1

Disease: Congenital Myasthenic Syndrome, with Facial Dysmorphism, associated with Acetylcholine Receptor Deficiency
Identifier: DOID:9008585
Parent terms: is a congenital myasthenic syndrome; is a Craniofacial Abnormalities
Child terms with annotated genes: congenital myasthenic syndrome 11 (1); congenital myasthenic syndrome 2C (1)
